Organism: Danio rerio
Source: Alliance of Genome Resources disease annotations
Evidence codes: IEA electronic annotation

Associated genes (6):
- prkn (parkin RBR E3 ubiquitin protein ligase): implicated via orthology, IEA based on park (Dme)
- pink1 (PTEN induced kinase 1): implicated via orthology, IEA based on PINK1 (Hsa), Pink1 (Dme), Pink1 (Mmu)
- mfn1a (mitofusin 1a): implicated via orthology, IEA based on Marf (Dme)
- mtfp1 (mitochondrial fission process 1): marker via orthology, IEA based on MTFP1 (Hsa)
- mfn2 (mitofusin 2): implicated via orthology, IEA based on Marf (Dme)
- mfn1b (mitofusin 1b): implicated via orthology, IEA based on Marf (Dme)

Disease: Parkinson's disease 6
An early-onset Parkinson's disease that has material basis in mutations in the PINK1 gene on chromosome 1p36.12.
Identifier: DOID:0060369
Synonyms: autosomal recessive early-onset Parkinson's disease 6; autosomal recessive early-onset Parkinson disease 6; early-onset Parkinson disease 6; PARK6; Parkinson disease 6; PINK1-related parkinsonism
Parent terms: is a autosomal recessive disease; is a early-onset Parkinson's disease; is a digenic disease
